# positive regulation of isotype switching to IgE isotypes

Organism: Mus musculus
Source: Gene Ontology annotations
Aspect: biological process
Evidence codes: IDA direct assay; IGI genetic interaction

Any process that activates or increases the frequency, rate or extent of isotype switching to IgE isotypes.

Genes annotated directly (3):
- Clcf1 (cardiotrophin-like cytokine factor 1): involved in, IDA PMID:12023368
- Il4 (interleukin 4): acts upstream of or within, IDA (positively regulates isotype switching to IgE isotypes) PMID:14988498
- Stat6 (signal transducer and activator of transcription 6): acts upstream of or within, IGI with Bcl6 (positively regulates isotype switching to IgE isotypes) PMID:10490661

Further genes annotated to more specific terms (1):
- Tnfsf4 (tumor necrosis factor (ligand) superfamily, member 4)

Identifier: GO:0048295
Synonyms: positive regulation of class switch recombination to IgE isotypes; positive regulation of class switching to IgE isotypes; positive regulation of isotype switch recombination to IgE isotypes; up regulation of isotype switching to IgE isotypes; up-regulation of isotype switching to IgE isotypes; upregulation of isotype switching to IgE isotypes
Parent terms: is a positive regulation of isotype switching; is a regulation of isotype switching to IgE isotypes
Regulates: positively regulates isotype switching to IgE isotypes
Child terms with annotated genes: positive regulation of interleukin-4-dependent isotype switching to IgE isotypes (1)
